IZ in inferolateral temporal cortex
Homo sapiens, Harmonizome dataset Allen Brain Atlas Prenatal Human Brain Tissue Gene Expression Profiles

Set type: tissue
Association: gene-tissue associations by differential expression of gene across tissues
Measurement: gene expression by microarray

High expression (457):
PNPLA1, GRXCR2, NOBOX, LINC02912, SRRM2, PLVAP, CDC42BPB, APLN, ADH1C, RIPK3, OR5K3, ARNT2, ZNF37BP, LOC100130171, PDCL2, KIR3DL3, SFSWAP, FAM193B, TOX4, KIF26B, MAU2, GUSBP11, RPS15, ZNF462, STK10,
IRGC, RPL32, TTLL8, STH, RNF216, TAS2R1, TUBA1B, IDO2, KMT2E, MS4A12, MOGAT2, SULT1C3, CD200R1, SACK1A, TFRC, RTP5, EZH1, WHRN, TTTY15, RPL36, SDR16C6P, MAGEA9, RCSD1, RPL37, AOC1,
MROH7, CLEC2A, HDAC7, AFAP1L1, LINC00917, GHRLOS, KRT83, SLC5A3, TRIM63, CD151, MCCD1, STYXL2, ZNF841, TSLIG3B, ALPK3, CEP85L, PRR15L, FAM133B, IGDCC3, NAA16, IL12B, SRARP, GUCA2B, LOC401805, KRTAP13-1,
ADM, ST6GALNAC1, CCL17, PRG2, LINC00670, GPIHBP1, CDH4, POM121B, KRT17P5, NOP58, FKRP, PCDHB12, CD226, ACACB, EQTN, USP54, ZC3H6, SPATA31H1, NUMB, C3P1, RPS4X, LOC440084, KRTAP19-2, MIA2, ADRA2A,
GUSB, LOC392264, NSFP1, PPP1R12B, RPS18, FAM186B, SPO11, STRA6, PRSS48, LARP1BP1, ZNF417, LOC440461, VCX3A, CCR9, AFP, TMIGD1, KCNK16, SPAG11B, RPL23A, TNFRSF14, TLNRD1, ZSCAN21, LIF, LINC00261, OR5P2,
SLC2A1, LRRC15, FAM177B, SYT2, SPPL2C, GLIS3-AS1, CIB3, ANKRD11, MAS1, PARP16, TGIF2LX, GIMAP4, PTPN4, SNORD81, HLA-F-AS1, LGALS4, SRRM5, OR5A1, DEFB114, IDO1, NXT1, DIPK2B, RPS29, ZNF236, SLC49A3,
RPL29P2, GPX5, KLF3-AS1, DENND3, TGM5, RPL19, KLHL30, GOLGA8J, RDH16, RPL26, CSF1R, YBEY, SMA4, UBA52, VANGL2, ENG, ZNF3, FAM110D, CD19, RPL18AP3, PECAM1, TRIM15, RSPRY1, CALHM5, ITGA1,
OR8S1, SP100, RPS17, CDA, ROCK2, NAT16, TM4SF1, PFDN5, PHAF1, TAGLN, ZBTB7A, SLC22A23, TNFRSF18, SLC35A2, RPL38, DCTN4, C11orf86, MFSD2A, KMT2A, PATL2, XAGE2, RBM47, ZBED11, TAS2R9, ZNF598,
SORL1, CBFA2T2, SKOR1, RPS10, LOC100288908, MCTP1, RPL21, TBC1D29P, RGSL1, CDK13, ANKRD36BP2, TSSK1B, COL20A1, LRRC70, FRMD4A, HMGXB4, SULT1C2, PROKR1, OR6K2, RPL21P44, RPS2, PRAC1, UBE2Q2P1, CSAG1, RPL12,
FTL, PPARD, RHPN2P1, SLCO2B1, VWF, PIK3C2B, RPS27, CCDC183, ALX3, FOXD3, ZNF683, ANKRD36B, RPS28, RPL37A, NOPCHAP1, JMJD1C, FNBP1, CYTOR, RPL29, ROBO4, SPINK8, CD93, PKD1L2, CHD8, SFMBT2,
TTYH3, RPS14, RPL23AP53, SLC26A10P, C16orf90, PHF2, ACOXL, DAPP1, SPATA16, RPL34, CSAG4, EXOC3L1, MYO1H, KANSL1, LRRC3C, RPL26L1, ABCG2, FBF1, ARHGEF25, GZMK, CSPG4, MYMK, SNTG2, DMP1, BRD10,
RPL35, RPL13A, GPRC5A, ODAM, HOXD12, ATP7B, R3HDM4, PLCL1, INTS4P2, FLI1, CFP, FLJ43681, SMG6, RPL23, USP42, RPL22, KHSRP, RNF187, RFPL4A, GOLGA2P3Y, PTGDR2, RGPD1, GIGYF2, EDN1, GGT5,
ERC2-IT1, SLC38A5, CORO2B, BCL6B, SH3TC2, PEAK1, CBL, TLX1NB, IL32, TGS1, ELAPOR1, LINC01587, RUSF1, LCN9, IL37, CCSER1, MCM3AP-AS1, PTRHD1, SPRED3, TTLL3, CLEC14A, GOLGA6L5P, IPO13, CAVIN1, DCDC2B,
RPS10P7, RPS27A, AHDC1, PHF8, DDX17, SPATA31D3, ZFAS1, LOC648771, MCUR1, WDR43, WAS, SH2D4A, MRC1, PRY2, FAM107B, SCARF1, RASAL3, CA1, CCNK, ARB2A, MAB21L2, LINC02880, TEKT3, GBP7, ELF2,
RPL36A, ADGRF2P, SCNN1G, LOC401242, XIST, STING1, EME2, MYRFL, ESAM, RPS23, ELOB, TM4SF18, SCP2D1, NFAT5, PLXNA4, SRRM4, SPATA3, LRP1, POSTN, ARID3C, TMEM88, TTC28, GATAD2B, PCDHGB5, NBPF3,
HHEX, MAP3K3, STEAP4, FKBP15, PTPRB, LIM2, DYRK1A, SOX7, TMC3, DOCK6, WHR1B, EIF4G3, RGL1, NTMT2, CD86, GLTPD2, SLC20A2, LGALS9C, NID2, NOXRED1, ADGRF5, CWC22, FBL, ESYT2, NAIF1,
ETV3, LOC730183, FOXL1, GBP4, ADGRL4, AMOTL2, SSR4, ADRA2C, NOS1AP, MFSD2B, LATS1, POM121L9P, SORCS1, TGFBR2, GSTA2, JPH2, SLC30A7, TMEM204, HHLA2, GSTA5, BCL2, CCL22, C10orf62, ANKRD36C, ECSCR,
IFI16, KRTAP5-8, SHANK2-AS3, EPB41, CFAP57, ENOX2, PSMA3-AS1, RPL31P11, ANGPT2, ADGB, LOC441728, CLDN5, PCDHGA9, MYH8, STX2, CCSER2, TPP2, MSMP, BAGE3, ZNF652, NPIPB4, ZNF398, AKR1D1, BPTF, AMBP,
RBP2, LOC90246, ARHGAP39, CUX2, GATA2, TMEM109, CEP57

Low expression (378):
C1D, STAT5B, TCTN1, CYB5B, ANKRD16, PRKAG1, ZNG1F, PRADC1, ZDHHC16, ZNG1E, RAB5IF, SNX17, MTHFS, HIGD1A, PIGY, PSMC1P9, NAA20, SMIM19, AMACR, HSPA8, TDRD3, NUBPL, RIC8B, NUP42, SPTLC1,
C1DP3, LOC729739, DNAL1, CNIH1, LIN7C, DNAJA2, SEC22C, MKKS, MCCC1, TMEM17, CENPS, RBBP7, SNRNP25, KLHDC8B, CDC42SE2, RMDN3, CMC2, COPS8, PEPD, STX18, TMEM106C, TMEM182, ZNF684, NDN, MORF4L1,
SEPHS1P1, CAPZA1, PPP1R2B, NUDT12, FLVCR1, CDK10, PSMC2, OTUB2, DNAJC28, ENDOV, UBXN8, CHAC2, GGH, NSDHL, TTC5, SHLD1, VPS25, MIPEP, HIBADH, LOC728613, TNFAIP1, GET1, ENTPD2, ZNF790, PAQR4,
MECR, ISOC1, EDC4, DGLUCY, EIF4E, TAF11, TMEM116, C6orf62, CYSTM1, TMED3, NDUFV2, FAM182B, COA6, NDUFB6, FAM149B1, MTFR1L, PECR, CHRFAM7A, MTCH1, TK2, ZNG1A, RUMY4, DNAJB9, MANBAL, CHMP6,
TMEM231, SPAG7, BRMS1L, PDRG1, ERG28, C22orf15, LANCL2, CEPT1, ANAPC7, SNUPN, SKIC8, TFG, COPS5, AGBL5, TEFM, VMP1, PPIAL4G, POLR2K, TMEM62, PRKRA, LOC100130746, LRAT, PTRH1, PNMA1, MTHFD2,
SCCPDH, PRMT5, FARS2, GGPS1, UQCC1, PSMA5, CETN2, GEMIN8, GMPR2, ARL6IP1, ATPSCKMT, KNSTRN, NSUN4, MAP1LC3BP1, UBL5, AZIN2, GTF2H3, NQO2, COX7A2L, THAP10, MORF4, MRPL18, REXO2, COQ4, PSMC1P4,
NUDT6, TARS1, TMEM14B, DR1, CNOT11, RHNO1, YWHAQ, ALKBH5, APEH, ISCA1, PTGES3, PSMC5, PEF1, FH, PSMD12, DTD2, NDUFB3, IFT43, SOD2, ATPAF1, SLC25A27, ARV1, DEFA5, CDC37L1, CDK5RAP1,
TIMM17A, DOLK, PGS1, NUDT15, MRPL4, SCRN3, PSPH, UBA3, GON7, LOC100289143, TECTA, OAZ1, UNC119, INTS12, CROT, MOCS2, YARS2, RAB18, H4C3, GLRX3, PLPP1, LACTB, FAM86B1, TIMM23, FBXO48,
LTAP1, RPP14, ZGRF1, YIPF1, ZNF658, POLR3K, COQ10A, TXNL4A, PPARG, UFM1, ERMP1, INPP5A, RBM41, FAM86JP, TPMT, U2AF1L4, TM2D2, ATP5F1C, PNO1, ZHX3, RAB36, COMMD1, SAR1B, ZFAND6, DYNC2I2,
UBE2E3, SNX6, NUDT17, MRPS7, TMED7, FBXW9, RNF11, YIPF5, NDUFAF6, AFG3L2, PPP2CA, ACTRT3, NOP10, CYB561D2, SSNA1, PSMA1, FBXL5, HES4, BBS4, RRAGB, AMZ2, PRDX3, ZNF655, CDIPT, ADIPOR1,
TRAPPC12, MORN5, PPP2CB, UBE2J1, NDUFA9, PRKN, SDHCP2, PPP1R7, ATP6V1E1, BNIP1, SELENOF, CRK, FN3KRP, UQCRFS1, TMEM126B, TOR1A, SLC30A5, MRPS23, MRPL27, ACYP1, ZDHHC6, SCO1, SCAMP1-AS1, EFHC1, SLC33A2,
PMM1, PPT1, MPV17L2, GOSR2, TUBG2, RARB, ZCWPW1, C1orf174, LOC729317, MTRF1, BZW1, ETF1, ATP6V1D, TXNRD1, RPS6KC1, MAGED2, DHRS7B, TCTN2, NAGK, ZC2HC1C, NUDT16L1, STAG3L4, CFAP157, EMC7, PCMT1,
MPHOSPH6, QTGAL, SARAF, MOAP1, ALG11, ORC3, IZUMO4, PACRGL, DCAF8, TNFSF4, SUCLG1, TRAPPC3, TRAPPC13, BHLHE23, CFAP221, ATP5F1B, PSMD5, MRPL44, TSEN2, ST20-AS1, SOCS5, PCGF6, EEF1A1P9, KHK, PITHD1,
UBE2Q2, RAP1B, ZNF296, DNAI7, SEC62, TSR3, TXNDC9, ZMPSTE24, GABARAPL2, CCNG1, GCAT, HDDC2, LGMN, COA3, FBXO36, AP5S1, PSMD10, UROD, RHEB, LOC400684, YEATS4, PSMG1, PICALM, RNF185, NOCT,
FER, ABCA10, NAPSA, EPS15, C5orf15, MTERF2, SDHB, TSPAN3, SPTSSB, FOXD4, MAGEB2, NCOA4, TASP1, CCDC87, REG1B, PTP4A2, DIABLO, CS, DNAJC19, FBXO3, LOC729164, KLHL22, SLC25A33, PSAP, NDUFA13,
MZT1, POLE4, TMEM230
